subfornical organ
Mus musculus, Alliance of Genome Resources curated wild-type expression

Identifier: EMAPA:35830
Parent terms: is a secretory circumventricular organ
Aspect: anatomical structure

Genes expressed here (13):
- Bsg (basigin): (TS28, RNA in situ) PMID:9572580
- Cited1 (Cbp/p300-interacting transactivator with Glu/Asp-rich carboxy-terminal domain 1): (TS28, RNA in situ) PMID:17047318
- Fos (Fos proto-oncogene, AP-1 transcription factor subunit): (TS27, immunohistochemistry) PMID:33504846
- Lsamp (limbic system-associated membrane protein): (TS28, RNA in situ) PMID:24633737; (TS28, knock-in reporter) PMID:24633737
- Pax2 (paired box 2): (TS28, immunohistochemistry) PMID:18700968
- Prkaca (protein kinase, cAMP dependent, catalytic, alpha): (TS28, RNA in situ) PMID:2619996
- Prkacb (protein kinase, cAMP dependent, catalytic, beta): (TS28, RNA in situ) PMID:2619996
- Prkar1a (protein kinase, cAMP dependent regulatory, type I, alpha): (TS28, RNA in situ) PMID:2619996
- Prkar1b (protein kinase, cAMP dependent regulatory, type I beta): (TS28, RNA in situ) PMID:2619996
- Rxfp3 (relaxin family peptide receptor 3): (TS28, RNA in situ) PMID:15351514
- Six3 (sine oculis-related homeobox 3): (TS27, RNA in situ) PMID:15973738
- Slc29a4 (solute carrier family 29 (nucleoside transporters), member 4): (TS28, RNA in situ) PMID:17408864
- Tub (TUB bipartite transcription factor): (TS28, RNA in situ) PMID:9700199
